Gene list: Par4 WTvsTG lg2 <-1 KinaseArray
Species: Homo sapiens
Database: Enrichr library Enrichr Users Contributed Lists 2020
Set type: gene lists contributed by users
Resource: https://maayanlab.cloud/Enrichr

Genes (26):
- ADCY3 (adenylate cyclase 3)
- CDK5 (cyclin dependent kinase 5)
- APC (APC regulator of Wnt signaling pathway)
- ALK (ALK receptor tyrosine kinase)
- CSF1R (colony stimulating factor 1 receptor)
- HMGA1 (high mobility group AT-hook 1)
- CEBPA (CCAAT enhancer binding protein alpha)
- TRPV4 (transient receptor potential cation channel subfamily V member 4)
- E2F1 (E2F transcription factor 1)
- GNA15 (G protein subunit alpha 15)
- CD28 (CD28 molecule)
- EFS (embryonal Fyn-associated substrate)
- LCK (LCK proto-oncogene, Src family tyrosine kinase)
- ITK (IL2 inducible T cell kinase)
- BLNK (B cell linker)
- SRC (SRC proto-oncogene, non-receptor tyrosine kinase)
- TSC1 (TSC complex subunit 1)
- NTRK1 (neurotrophic receptor tyrosine kinase 1)
- BCL2 (BCL2 apoptosis regulator)
- RAF1 (Raf-1 proto-oncogene, serine/threonine kinase)
- SH2B3 (SH2B adaptor protein 3)
- STAT3 (signal transducer and activator of transcription 3)
- TIE1 (tyrosine kinase with immunoglobulin like and EGF like domains 1)
- GRIK2 (glutamate ionotropic receptor kainate type subunit 2)
- BTK (Bruton tyrosine kinase)
- GAST (gastrin)
